Organism: Homo sapiens
Source: miEAA, miRTarBase mature

microRNAs (3):
hsa-let-7b-5p, hsa-let-7c-5p, hsa-miR-155-5p

microRNA set: PRAF2
